RBPJL (recombination signal binding protein for immunoglobulin kappa J region like)
Homo sapiens, DoRothEA, low-confidence levels D and E

Confidence scale: A (highest, curated) to E (lowest, predicted from motifs or co-expression)

Confidence E, positive mode of regulation (192):
GPRIN2, F9, AMY2A, SPRR2A, UBQLN3, PRODH2, UGT2A3, APOC3, KRTAP11-1, PNLIP, KLK3, SPINK1, MATN4, TMPRSS11E, SLC2A2, SMCP, KLK12, GC, KRT6C, ACTRT2, NKX2-1, KRT13, EPCAM, TEX11, ALDOB,
TFF1, DEFA6, DMRTB1, FGL1, CTRB1, CELA3B, PGC, APOA4, MUC21, AMBP, SPRR3, CPB2, SLC17A4, FAM3D, GBP6, PRR30, FGG, CRNN, TM4SF4, AQP12B, CLPSL1, TM4SF5, PRSS1, CEACAM7, HNF4A,
KLK13, CTRB2, GPR15LG, PRM1, SYCN, ZNRF4, PIGR, SERPINB3, MUC5AC, KLK1, CHGA, CRCT1, ESRP1, SPATA3, DPEP1, PRM2, GH1, C8A, PDIA2, CELA2B, CYP11B1, SLC39A5, MEP1A, KRT20, CTSE,
PADI1, PNLIPRP1, CEACAM5, OPALIN, SPRR2D, TFF2, IGFL1, BICDL2, MUCL3, APCS, ORM1, RHCG, CEL, CBLIF, SI, MUC6, GSTA2, KRT6B, APOA2, CDX2, REG3A, SERPINB13, GKN2, CELA2A, HNF1B,
FGA, GJB2, UGT2B15, CYP11B2, TNP1, APOH, UGT2B17, MYH6, PRSS2, MSMB, AQP8, FSHB, ATP4A, AGR2, AFM, A2ML1, GSTA1, CD24, CPB1, TTR, FOXE1, OLFM4, CABS1, STAR, NR0B2,
CETN1, PLA2G1B, SULT2A1, ACTL7A, ALB, SERPINA4, AADAC, PGA4, GCG, KRT5, ODF1, LIPF, HABP2, INS, CELA3A, ATP4B, CLCA1, PHGR1, DSG3, FABP1, S100A14, SERPINI2, AKAP4, SPRR1B, CYP2C9,
CLDN3, NR5A1, UGT2B7, KRT4, KIRREL2, HMGB4, CST9L, FOXA2, AHSG, CUZD1, CRP, PGA3, REG4, GP2, APOA5, C8B, CASR, PRSS3, FOXA3, GKN1, PGA5, MUC7, TGM3, CTRC, TMPRSS2,
CPA1, REG3G, SPRR1A, CYP17A1, FGB, DLK1, CLPS, PRL, REG1B, CPA2, KIF12, REG1A, BOD1L2, KRT6A, KRT78, TMPRSS11B, HSD3B2
